Set: Isolated Somatotropin Deficiency
Species: Homo sapiens
Database: Enrichr library GeDiPNet 2023
Set type: genes associated with a disease
Resource: http://gedipnet.bicnirrh.res.in/

Genes (88):
POLE, LEPR, VPS13B, POMC, SNHG14, PWAR1, FANCI, IARS2, MKRN3-AS1, GNAS, GPR161, POLR3A, PCSK1, GHSR, PREPL, SOX2, ALMS1, GMNN, SLC7A7, STX16, ADNP, GH1, THOC2, NFKB2, SMC1A,
SEMA3E, MAGEL2, SOX3, CDKN1C, BTK, POU3F4, CAV1, SNRPN, KMT2A, COG4, GLI2, MKRN3, PDE4D, KATNIP, SNORD116-1, BSCL2, TP63, EIF2S3, GHR, SLC29A3, PNPLA6, FLNB, MARS2, SRD5A3, AGPAT2,
HERC2, RBM28, PRKAR1A, TBX2, NPAP1, RNPC3, SHH, ARNT2, TMEM67, PPARG, BPTF, HESX1, NDN, WASHC5, GHRHR, DCAF17, PITX2, PWRN1, GLI3, IGF2, FOS, SOX2-OT, POLG, ZNF711, LHX3,
SIN3A, CAVIN1, SNORD115-1, CHD7, PUF60, HRAS, MSTO1, TBCE, IGSF1, ADAT3, STAT5B, RFWD3, H19
